Module: inflammasome receptors and signaling (M53)
Species: Homo sapiens
Database: Blood transcription modules (Li and others, 2014)

Genes (12):
- CARD9 (caspase recruitment domain family member 9)
- BIRC2 (baculoviral IAP repeat containing 2)
- NOD2 (nucleotide binding oligomerization domain containing 2)
- TNFAIP3 (TNF alpha induced protein 3)
- NLRP3 (NLR family pyrin domain containing 3)
- BIRC3 (baculoviral IAP repeat containing 3)
- TLR4 (toll like receptor 4)
- PAK1 (p21 (RAC1) activated kinase 1)
- NLRC4 (NLR family CARD domain containing 4)
- RIPK2 (receptor interacting serine/threonine kinase 2)
- RXRA (retinoid X receptor alpha)
- NFKBIA (NFKB inhibitor alpha)
